negative regulation of intralumenal vesicle formation
Homo sapiens, Gene Ontology annotations

Any process that stops, prevents or reduces the frequency, rate or extent of intralumenal vesicle formation.

Identifier: GO:1905366
Synonyms: down regulation of endosome membrane budding; down regulation of intralumenal vesicle formation; down-regulation of endosome membrane budding; down-regulation of intralumenal vesicle formation; downregulation of endosome membrane budding; downregulation of intralumenal vesicle formation
Parent terms: is a negative regulation of transport; is a negative regulation of endosome organization; is a regulation of intralumenal vesicle formation
Regulates: negatively regulates intralumenal vesicle formation
Aspect: biological process
Evidence codes: IMP mutant phenotype; TAS traceable author statement

Genes annotated directly (2):
- RAB7A (RAB7A, member RAS oncogene family): involved in, TAS PMID:26911690
- PRKN (parkin RBR E3 ubiquitin protein ligase): involved in, IMP PMID:26911690
